# autosomal recessive nonsyndromic deafness 4

Organism: Danio rerio
Source: Alliance of Genome Resources disease annotations
Evidence codes: IEA electronic annotation

An autosomal recessive nonsyndromic deafness that has material basis in mutation in the SLC26A4 gene on chromosome 7q22.

Associated genes (5):
- foxi1 (forkhead box i1): implicated via orthology, IEA based on FOXI1 (Hsa)
- foxi3a (forkhead box I3a): implicated via orthology, IEA based on FOXI1 (Hsa)
- foxi3b (forkhead box I3b): implicated via orthology, IEA based on FOXI1 (Hsa)
- kcnj10a (potassium inwardly rectifying channel subfamily J member 10a): implicated via orthology, IEA based on KCNJ10 (Hsa)
- slc26a4 (solute carrier family 26 member 4): implicated via orthology, IEA based on SLC26A4 (Hsa)

Identifier: DOID:0110498
Synonyms: autosomal recessive deafness 4; AUTOSOMAL RECESSIVE NONSYNDROMIC HEARING LOSS 4; DFNB4; ENLARGED VESTIBULAR AQUEDUCT SYNDROME; FOXI1-RELATED CONDITION; neurosensory nonsyndromic recessive deafness 4
Parent terms: is a enlarged vestibular aqueduct; is a autosomal recessive nonsyndromic deafness
